Set: RABEPK
Species: Homo sapiens
Database: Harmonizome dataset Pathway Commons Protein-Protein Interactions
Description: Rab9 effector protein with kelch motifs.  (NCBI Entrez Gene Database, 10244)
Link: http://www.ncbi.nlm.nih.gov/gene/10244
Set type: interacting protein
Association: protein-protein associations from low-throughput or high-throughput protein-protein interaction data
Measurement: association by data aggregation

Genes (103):
SPANXN4 PPARG RPL23A RPL39L SLAIN2 FOS PRKRA MAPKAPK5 VRK1 CCDC28A POLB TRIM44 NOPCHAP1 KANSL2 DENND6B EPB41L4A KDM4D NCBP3 IFRD2 PRR15 ASXL1 POR CLIP4 DNAJC8 NOL7
SPRR4 ZNF239 SRP19 MAPKAPK3 AMMECR1L GLUL TAF1 NEDD8 PPP2R3B SERTAD1 PIN4 DDX55 NR4A1 MSL3 EIF1AY HNF4A MAP2 RPL30 SUMO1 UBC EHHADH TBC1D22B CNOT8 SUPT16H NOC2L
OTUD6B DEXI KLF3 FGF12 GLIPR2 AURKA CCNB3 RPL22 TTLL7 PIKFYVE RPS28 HRAS NOP16 C1orf35 TERF1 SRSF9 RAB9A SART3 DUX3 VCY CTTN CCNG1 UBD RPL29 ZYX
GARIN6 PSMD4 CALU IPPK DRAP1 CSNK2A2 RAD51AP1 EBAG9 DYNC1I1 TMA7 PCLO GCC1 SPC24 WDR5 TMEM252 TMEM98 ANAPC15 SRSF5 UBE2S C8orf33 CYREN HMGN3 INTS3 HMGB2 SPACA9
ELOF1 PDAP1 HYCC2
